Set: Protein Hydroxylation (GO:0018126)
Species: Homo sapiens
Database: Enrichr library GO Biological Process 2026
Set type: genes annotated to a Gene Ontology biological process
Resource: http://www.geneontology.org/

Genes (13):
- EGLN3 (egl-9 family hypoxia inducible factor 3)
- VPS33B (VPS33B late endosome and lysosome associated)
- RIOX1 (ribosomal oxygenase 1)
- OGFOD1 (2-oxoglutarate and iron dependent oxygenase domain containing 1)
- P3H4 (prolyl 3-hydroxylase family member 4 (inactive))
- P3H3 (prolyl 3-hydroxylase 3)
- VIPAS39 (VPS33B interacting protein, apical-basolateral polarity regulator, spe-39 homolog)
- JMJD6 (jumonji domain containing 6, arginine demethylase and lysine hydroxylase)
- JMJD7 (jumonji domain containing 7)
- JMJD4 (jumonji domain containing 4)
- P3H1 (prolyl 3-hydroxylase 1)
- P3H2 (prolyl 3-hydroxylase 2)
- RIOX2 (ribosomal oxygenase 2)
